# histone demethylase activity (H3-K27 specific) (GO:0071558)

Organism: Caenorhabditis elegans
Source: WormEnrichr library Coexpression Predicted GO Molecular Function 2018
Set type: genes predicted for the term from their co-expression with genes already linked to it

Genes (140):
let-418 pkn-1 nrde-3 egl-27 madd-2 ceh-32 K05C4.9 ptp-3 ldb-1 cdc-14 let-526 unc-5 dpy-27 pat-9 ceh-27 klp-20 atf-6 ogt-1 cam-1 hst-3.2 pbrm-1 alg-1 hrpa-1 lgl-1 sop-2
syg-2 hsp-3 prp-8 eya-1 sor-1 gfi-3 ric-8 sup-26 lin-12 abl-1 sftb-1 dnc-1 mec-8 mgrn-1 daf-15 cya-1 set-16 hmg-1.2 ssl-1 syd-2 C17H11.6 mel-11 emb-30 ksr-1 cit-1.2
ebax-1 ptrn-1 otub-2 ctr-9 src-1 mep-1 cbp-1 kin-32 rabr-1 scc-3 bmk-1 sli-1 cyd-1 set-26 R09E10.5 cdt-1 sex-1 osg-1 trr-1 fox-1 cwn-2 elt-1 epc-1 lrk-1 cdc-25.2
cst-1 inx-3 gldi-4 rbr-2 swan-1 sdc-3 dot-1.1 epg-7 lsy-12 lin-17 let-19 F14B4.1 puf-9 let-502 grdn-1 taf-1 magi-1 pqn-80 unc-130 alg-2 gex-2 ags-3 dsh-1 hmp-1 sqst-1
hbl-1 ztf-11 mls-2 ife-4 cec-4 pop-1 ttyh-1 daf-3 wnk-1 mig-10 mig-15 C56E6.2 sox-2 his-72 nsy-1 sam-10 cfz-2 dlg-1 pha-4 cht-1 efn-4 egl-46 ham-3 lsy-2 ceh-36
nono-1 sys-1 vab-15 inx-2 hlh-2 htz-1 phf-10 snrp-200 myrf-2 nhr-25 mig-2 ceh-20 zip-7 unc-37 chd-3
